Organism: Mus musculus
Source: Mouse Genome Informatics, Mammalian Phenotype annotations of single-gene genotypes
Further genes annotated only to more specific terms: 1344

Genes whose perturbation gives this phenotype (23):
- Fut1 (fucosyltransferase 1): Fut1<tm1Sdo>/Fut1<tm1Sdo> PMID:11713270
- Semg1 (semenogelin 1): Semg1<tm2Kemi>/Semg1<tm2Kemi> PMID:24591616
- jg (jagged tail): jg/jg
- Pla2g10 (phospholipase A2, group X): Pla2g10<tm1Kiku>/Pla2g10<tm1Kiku> PMID:20424323
- Esr1 (estrogen receptor 1 (alpha)): Esr1<tm1Ksk>/Esr1<tm1Ksk> PMID:9393999
- Tgm4 (transglutaminase 4 (prostate)): Tgm4<tm1a(KOMP)Wtsi>/Tgm4<tm1a(KOMP)Wtsi> PMID:23341775
- Tcam1 (testicular cell adhesion molecule 1): Tcam1<tm1Zuk>/Tcam1<tm1Zuk> PMID:19766163
- Taldo1 (transaldolase 1): Taldo1<tm1Perl>/Taldo1<tm1Perl> PMID:17003133
- Pld6 (phospholipase D family member 6): Pld6<tm1.1Mafr>/Pld6<tm1.1Mafr> PMID:21397848
- Tdrd7 (tudor domain containing 7): Tdrd7<tm1.1Chum>/Tdrd7<tm1.1Chum> PMID:21670278
- Cdk4 (cyclin dependent kinase 4): Cdk4<tm1Bbd>/Cdk4<tm1Bbd> PMID:10319860
- Phf13 (PHD finger protein 13): Phf13<Gt(XA022)Byg>/Phf13<Gt(XA022)Byg> PMID:21852425
- Cabyr (calcium binding tyrosine phosphorylation regulated): Cabyr<em1Osb>/Cabyr<em1Osb> PMID:27802166
- Mov10l1 (Mov10 like RISC complex RNA helicase 1): Mov10l1<tm1.2Eno>/Mov10l1<tm1.2Eno> PMID:20547853; Mov10l1<tm1.2Jw>/Mov10l1<tm1.2Jw> PMID:20534472
- Hoxd10 (homeobox D10): Hoxd10<tm1Mrc>/Hoxd10<tm1Mrc> PMID:9409668
- Rsph1 (radial spoke head 1 homolog (Chlamydomonas)): Rsph1<tm1Htan>/Rsph1<tm1Htan> PMID:18453535
- Mefv (Mediterranean fever): Mefv<tm2.1(MEFV)Chae>/Mefv<+> PMID:21600797
- Dnaaf6rt (dynein axonemal assembly factor 6, retrotransposed): Dnaaf6rt<tm1.2Hmd>/Dnaaf6rt<tm1.2Hmd> PMID:24421334
- Pmis2 (PMIS2 transmembrane protein): Pmis2<tm1Osb>/Pmis2<tm1Osb> PMID:22621904
- Tex19.1 (testis expressed gene 19.1): Tex19.1<tm1Hjc>/Tex19.1<tm1Hjc> PMID:18802469
- Rbp4 (retinol binding protein 4, plasma): Rbp4<tm1.1Mma>/Rbp4<tm1.1Mma> PMID:16586441
- Pla2g3 (phospholipase A2, group III): Pla2g3<tm1Murm>/Pla2g3<tm1Murm> PMID:20424323
- Kit (Kit proto-oncogene receptor tyrosine kinase): Kit<W-3Bao>/Kit<W-3Bao> PMID:20536544

Phenotype: abnormal male reproductive system physiology
any functional anomaly of the male organs associated with producing offspring
Identifier: MP:0003698
Parent terms: is a abnormal reproductive system physiology
Child terms with annotated genes: abnormal ejaculation (10); abnormal penile erection (16); reduced male fertility (361); male infertility (975); abnormal prostate gland physiology (15); abnormal sperm physiology (449); abnormal testis physiology (63); abnormal bulbourethral gland physiology (2); abnormal seminal vesicle physiology (1); abnormal epididymis physiology (8); abnormal male germ cell physiology (225)
